# delayed balanopreputial separation

Organism: Mus musculus
Source: Mouse Genome Informatics, Mammalian Phenotype annotations of single-gene genotypes

the separation of the prepuce from the glans penis (balanus), a result of the cornification of the balano-preputial epithelium, occurs at a later than expected age

Genes whose perturbation gives this phenotype (5):
- Alk (anaplastic lymphoma kinase): Alk<tm1.1Rhp>/Alk<tm1.1Rhp> PMID:25955180
- Ghr (growth hormone receptor): Ghr<tm1Jjk>/Ghr<tm1Jjk> PMID:12185100
- Hsd17b3 (hydroxysteroid (17-beta) dehydrogenase 3): Hsd17b3<tm1.2Mpo>/Hsd17b3<tm1.2Mpo> PMID:32190925
- Polr3h (polymerase (RNA) III (DNA directed) polypeptide H): Polr3h<em2Cfe>/Polr3h<em2Cfe> PMID:30830215
- Wdr11 (WD repeat domain 11): Wdr11<Gt(Ayu21-KBW205)Imeg>/Wdr11<Gt(Ayu21-KBW205)Imeg> PMID:29263200

Identifier: MP:0008940
Synonyms: delayed balano-preputial separation; delayed preputial separation; late onset of balano-preputial separation; late onset of balanopreputial separation; late onset of preputial separation
Parent terms: is a delayed sexual maturation
